Gene group: Aldehyde or oxo oxidoreductases, disulfide as acceptor (OXRAOD)
Species: Drosophila melanogaster
Database: FlyBase gene groups
Identifier: FBgg0000984
Parent terms: subgroup of Aldehyde or oxo group oxidoreductases (OXRAO)
Child terms with annotated genes: Oxoglutarate dehydrogenases (OGDH) (2); Branched-chain keto acid dehydrogenases (BCKDH) (2); Pyruvate dehydrogenases (acetyl-transferring) (PYDH) (3); Oxoadipate dehydrogenases (OADH) (1)

Oxoglutarate dehydrogenases (OGDH) (2):
- CG33791 (uncharacterized protein)
- Ogdh (Oxoglutarate dehydrogenase)

Branched-chain keto acid dehydrogenases (BCKDH) (2):
- BckdhA (Branched chain keto acid dehydrogenase E1 subunit alpha)
- BckdhB (Branched chain keto acid dehydrogenase E1 subunit beta)

Pyruvate dehydrogenases (acetyl-transferring) (PYDH) (3):
- CG7024 (uncharacterized protein)
- Pdha (Pyruvate dehydrogenase E1 alpha subunit)
- Pdhb (Pyruvate dehydrogenase E1 beta subunit)

Oxoadipate dehydrogenases (OADH) (1):
- CG1544 (uncharacterized protein)
